Organism: Mus musculus
Source: CellMarker 2.0
Tissue: Lymph
Condition: normal

Marker genes (1):
- Il2rb (interleukin 2 receptor, beta chain): reported as CD122; experiment (PMID 34983546)

Cell type: Memory-phenotype CD8+ T cell(CD8-MP cell), Lymph
Papers: Eomes identifies thymic precursors of self-specific memory-phenotype CD8+ T cells. Molecular cancer 2022 (PMID 34983546)
